Organism: Homo sapiens
Source: Harmonizome dataset GeneRIF Biological Term Annotations
Set type: biological term
Association: gene-biological term associations from literature-supported statements describing functions of genes
Measurement: association by literature curation

Genes (5):
- CCL5 (C-C motif chemokine ligand 5)
- CXCL5 (C-X-C motif chemokine ligand 5)
- NOD2 (nucleotide binding oligomerization domain containing 2)
- SLC16A1 (solute carrier family 16 member 1)
- GZMM (granzyme M)

Gene set: sct
secretin. Secretin belongs to the glucagon family. This protein is an endocrine hormone and its major site of production is the endocrine S cells located in the proximal small intestinal mucosa. The release of active secretin is stimulated by either fatty acids or an acidic pH in the duodenum. This hormone stimulates the secretion of bicarbonate-rich pancreatic fluids and has also been shown to regulate the growth and development of the stomach, small intestine, and pancreas. Secretin deficiency has been implicated in autistic syndrome, suggesting that the hormone could have a neuroendocrine function in addition to its role in digestion. [provided by RefSeq, Jul 2008] (NCBI Entrez Gene Database, 6343)
